microRNA set: SART3
Species: Homo sapiens
Database: miEAA, miRTarBase mature

microRNAs (40):
hsa-let-7f-5p hsa-let-7g-5p hsa-miR-10b-5p hsa-miR-1233-5p hsa-miR-124-3p hsa-miR-1273h-5p hsa-miR-1277-5p hsa-miR-149-3p hsa-miR-30b-3p hsa-miR-3163 hsa-miR-3189-5p hsa-miR-3689a-3p hsa-miR-3689b-3p hsa-miR-3689c hsa-miR-3714 hsa-miR-378a-5p hsa-miR-3910 hsa-miR-4323 hsa-miR-4640-5p hsa-miR-4726-5p hsa-miR-4728-5p hsa-miR-4789-3p hsa-miR-506-3p hsa-miR-548ao-5p hsa-miR-548ax
hsa-miR-548c-3p hsa-miR-5585-5p hsa-miR-5586-3p hsa-miR-5692b hsa-miR-5692c hsa-miR-6778-5p hsa-miR-6779-5p hsa-miR-6780a-5p hsa-miR-6785-5p hsa-miR-6799-5p hsa-miR-6856-3p hsa-miR-6883-5p hsa-miR-7106-5p hsa-miR-759 hsa-miR-92a-3p
